Organism: Candida parapsilosis CDC317
Source: Gene Ontology annotations
Aspect: biological process
Evidence codes: IEA electronic annotation

Genes annotated directly (2):
- BET4 (Rab geranylgeranyltransferase): acts upstream of or within, IEA
- RAM2 (bifunctional protein farnesyltransferase/protein geranylgeranyltransferase): acts upstream of or within, IEA

GO term: protein prenylation
The covalent attachment of a prenyl group to a protein; geranyl, farnesyl, or geranylgeranyl groups may be added.
Identifier: GO:0018342
Synonyms: protein amino acid prenylation
Parent terms: is a protein modification process; is a prenylation
